GO term: nicotinate-nucleotide diphosphorylase (carboxylating) activity
Species: Candida tropicalis MYA-3404
Database: Gene Ontology annotations
Description: Catalysis of the reaction: CO2 + diphosphate + nicotinate D-ribonucleotide = 5-phospho-alpha-D-ribose 1-diphosphate + 2 H+ + quinolinate.
Identifier: GO:0004514
Synonyms: nicotinate-nucleotide pyrophosphorylase (carboxylating) activity
Parent terms: is a pentosyltransferase activity
Aspect: molecular function
Evidence codes: IEA electronic annotation

Genes annotated directly (2):
- CTRG_03983 (nicotinate-nucleotide diphosphorylase (carboxylating)): enables, IEA
- NPT1 (nicotinate phosphoribosyltransferase): enables, IEA
